# Leukemia T-cell chronic

Organism: Homo sapiens
Source: Enrichr library Rare Diseases AutoRIF Gene Lists
Set type: genes associated with a disease
Resource: https://amp.pharm.mssm.edu/geneshot/

Genes (100):
- CD80 (CD80 molecule)
- NRM (nurim)
- CR2 (complement C3d receptor 2)
- GALE (UDP-galactose-4-epimerase)
- BAD (BCL2 associated agonist of cell death)
- TCL1A (TCL1 family AKT coactivator A)
- HP (haptoglobin)
- CTLA4 (cytotoxic T-lymphocyte associated protein 4)
- HLA-DPB1 (major histocompatibility complex, class II, DP beta 1)
- TP53 (tumor protein p53)
- MYC (MYC proto-oncogene, bHLH transcription factor)
- CD33 (CD33 molecule)
- CSF3R (colony stimulating factor 3 receptor)
- LCK (LCK proto-oncogene, Src family tyrosine kinase)
- CXCR4 (C-X-C motif chemokine receptor 4)
- NODAL (nodal growth differentiation factor)
- PDGFRB (platelet derived growth factor receptor beta)
- FASLG (Fas ligand)
- CDKN2A (cyclin dependent kinase inhibitor 2A)
- CD34 (CD34 molecule)
- CD69 (CD69 molecule)
- HLA-B (major histocompatibility complex, class I, B)
- FAS (Fas cell surface death receptor)
- MKI67 (marker of proliferation Ki-67)
- GAN (gigaxonin)
- SYK (spleen associated tyrosine kinase)
- FOXP3 (forkhead box P3)
- FGFR1 (fibroblast growth factor receptor 1)
- ABO (ABO, alpha 1-3-N-acetylgalactosaminyltransferase and alpha 1-3-galactosyltransferase)
- CCR4 (C-C motif chemokine receptor 4)
- HLA-C (major histocompatibility complex, class I, C)
- CD6 (CD6 molecule)
- ICAM1 (intercellular adhesion molecule 1)
- CD4 (CD4 molecule)
- CD28 (CD28 molecule)
- BTK (Bruton tyrosine kinase)
- CD1A (CD1a molecule)
- CD40 (CD40 molecule)
- SRC (SRC proto-oncogene, non-receptor tyrosine kinase)
- CD79A (CD79a molecule)
- SCT (secretin)
- APCS (amyloid P component, serum)
- ADA (adenosine deaminase)
- BCL2 (BCL2 apoptosis regulator)
- BIRC5 (baculoviral IAP repeat containing 5)
- CARS1 (cysteinyl-tRNA synthetase 1)
- PML (PML nuclear body scaffold)
- CDA (cytidine deaminase)
- HLA-A (major histocompatibility complex, class I, A)
- CD19 (CD19 molecule)
- IL15 (interleukin 15)
- STAT3 (signal transducer and activator of transcription 3)
- FIP1L1 (factor interacting with PAPOLA and CPSF1)
- MTOR (mechanistic target of rapamycin kinase)
- EFS (embryonal Fyn-associated substrate)
- CCK (cholecystokinin)
- CD7 (CD7 molecule)
- CCR7 (C-C motif chemokine receptor 7)
- JAK2 (Janus kinase 2)
- WT1 (WT1 transcription factor)
- ATM (ATM serine/threonine kinase)
- ARHGEF1 (Rho guanine nucleotide exchange factor 1)
- APC (APC regulator of Wnt signaling pathway)
- CD27 (CD27 molecule)
- FLT3 (fms related receptor tyrosine kinase 3)
- BAX (BCL2 associated X, apoptosis regulator)
- CASP3 (caspase 3)
- CD83 (CD83 molecule)
- HLA-DRB1 (major histocompatibility complex, class II, DR beta 1)
- CD70 (CD70 molecule)
- CD86 (CD86 molecule)
- NOTCH1 (notch receptor 1)
- IL4 (interleukin 4)
- CD274 (CD274 molecule)
- CEL (carboxyl ester lipase)
- TG (thyroglobulin)
- CD2 (CD2 molecule)
- CD44 (CD44 molecule (IN blood group))
- PNP (purine nucleoside phosphorylase)
- IL2 (interleukin 2)
- CD52 (CD52 molecule)
- TAL1 (TAL bHLH transcription factor 1, erythroid differentiation factor)
- ABL1 (ABL proto-oncogene 1, non-receptor tyrosine kinase)
- CD22 (CD22 molecule)
- CD14 (CD14 molecule)
- C3 (complement C3)
- TNF (tumor necrosis factor)
- PDGFRA (platelet derived growth factor receptor alpha)
- CD38 (CD38 molecule)
- ALK (ALK receptor tyrosine kinase)
- CD68 (CD68 molecule)
- KIT (KIT proto-oncogene, receptor tyrosine kinase)
- ZAP70 (zeta chain of T cell receptor associated protein kinase 70)
- CR1 (complement C3b/C4b receptor 1 (Knops blood group))
- BCR (BCR activator of RhoGEF and GTPase)
- CD5 (CD5 molecule)
- STAT1 (signal transducer and activator of transcription 1)
- IL10 (interleukin 10)
- PDCD1 (programmed cell death 1)
- HBZ (hemoglobin subunit zeta)
